# neuron cell-cell adhesion

Organism: Homo sapiens
Source: Harmonizome dataset GO Biological Process Annotations 2023
Set type: biological process
Association: gene-biological process associations from curated gene annotations
Measurement: association by literature curation

The attachment of a neuron to another cell via adhesion molecules. (Gene Ontology, GO_0007158)

Genes (15):
ASTN1, ASTN2, CDK5R1, CNTN4, NINJ2, NLGN1, NLGN2, NLGN3, NLGN4X, NLGN4Y, NRXN1, NRXN2, NRXN3, PHOX2A, RET

Link: http://amigo.geneontology.org/amigo/term/GO_0007158
